3-hydroxyisobutyryl-CoA hydrolase activity
Candida albicans SC5314, Gene Ontology annotations

Catalysis of the reaction: 3-hydroxy-2-methylpropanoyl-CoA + H2O = CoA + 3-hydroxy-2-methylpropanoate.

Identifier: GO:0003860
Parent terms: is a short-chain fatty acyl-CoA hydrolase activity
Aspect: molecular function
Evidence codes: IBA biological aspect of ancestor

Genes annotated directly (1):
- EHD3 (mitochondrial 37S ribosomal protein mS47): enables, IBA
